Phenotype: abnormal vestibular hair cell development
Species: Mus musculus
Database: Mouse Genome Informatics, Mammalian Phenotype annotations of single-gene genotypes
Description: atypical initial production, differentiation, migration or maturation of hair cells in the sensory epithelium of the maculae and cristae of the membranous labyrinth of the inner ear
Identifier: MP:0004588
Parent terms: is a abnormal vestibular hair cell morphology; is a abnormal inner ear development

Genes whose perturbation gives this phenotype (1):
- Pou4f3 (POU domain, class 4, transcription factor 3): Pou4f3<tm1Xia>/Pou4f3<tm1Xia> PMID:12585968
